Methyl acetoacetate
Homo sapiens, Probes & Drugs

Targets (4):
- SI (sucrase-isomaltase): biochemical pActivity 4.72
- MGAM (maltase-glucoamylase): biochemical pActivity 4.72
- MGAM2 (maltase-glucoamylase 2 (putative)): biochemical pActivity 4.72
- GAA (alpha glucosidase): biochemical pActivity 4.72
